phospholipid-translocating ATPase complex
Schizosaccharomyces pombe, Gene Ontology annotations

A protein complex that functions as a phospholipid-translocating P-Type ATPase.

Identifier: GO:1990531
Synonyms: aminophospholipid translocase complex; APLT complex; P4-ATPase complex; phospholipid flippase complex
Parent terms: is a transporter complex
Aspect: cellular component
Evidence codes: ISO sequence orthology

Genes annotated directly: part of, ISO (4):
- mug89 (phospholipid-translocating ATPase complex Lem3 family subunit)
- dnf2 (phospholipid-transporting ATPase)
- ivn1 (aminophospholipid translocase regulatory protein Ivn1)
- SPOM_SPAC4F10.16C (P-type ATPase)
